Organism: Danio rerio
Source: FishEnrichr library GO Biological Process GeneRIF Predicted zscore
Set type: genes predicted for the term from their co-expression with genes already linked to it

Genes (62):
adgrg1, aicda, asic1a, avpr1ab, ccndx, cdx1a, cyp21a2, cyp26c1, dbx1b, dnaaf11, draxina, fgf23, fosab, gata1a, gbp4, gdnfa, hcrt, her8a, hif1aa, hsp70.3, hsp90aa1.2, ifng1r, klf7a, lmo2, lmx1bb,
LOC100149700, lpp, mef2cb, meox1, mespba, msi2b, mtf1, mthfd1a, mul2, myf5, nes, neurog1, nkx2.7, notum2, npas4a, nr5a1a, nsmfb, pax3b, pcdh15a, pcdh19, pth4, reep6, ripply1, robo4, sim1a,
slc4a1b, slit1a, slit2, stmn4, tbx16l, tcf7l2, tert, tgfbi, twsg1a, zfpm1, zic3, znfl1

Set: astrocyte differentiation (GO:0048708)
